Gene list: kidney mesenchyme development
Species: Homo sapiens
Database: Harmonizome dataset GO Biological Process Annotations 2015
Description: The biological process whose specific outcome is the progression of a kidney mesenchyme from an initial condition to its mature state. This process begins with the formation of kidney mesenchyme and ends with the mature structure. Kidney mesenchyme is the tissue made up of loosely connected mesenchymal cells in the kidney. (Gene Ontology, GO_0072074)
Link: http://amigo.geneontology.org/amigo/term/GO:0072074
Set type: biological process

Genes (9):
- FOXD1 (forkhead box D1)
- SIX4 (SIX homeobox 4)
- BASP1 (brain abundant membrane attached signal protein 1)
- WT1 (WT1 transcription factor)
- SIX1 (SIX homeobox 1)
- PAX2 (paired box 2)
- OSR1 (odd-skipped related transcription factor 1)
- PDGFRB (platelet derived growth factor receptor beta)
- PKD2 (polycystin 2, transient receptor potential cation channel)
